metalloexopeptidase activity
Rattus norvegicus, Gene Ontology annotations

Catalysis of the hydrolysis of a peptide bond not more than three residues from the N- or C-terminus of a polypeptide chain by a mechanism in which water acts as a nucleophile, one or two metal ions hold the water molecule in place, and charged amino acid side chains are ligands for the metal ions.

Identifier: GO:0008235
Parent terms: is a metallopeptidase activity; is a exopeptidase activity
Child terms with annotated genes: metallocarboxypeptidase activity (29); metalloaminopeptidase activity (22); metallodipeptidase activity (9)
Aspect: molecular function
Evidence codes: IBA biological aspect of ancestor; IEA electronic annotation; ISO sequence orthology; ISS sequence or structural similarity

Genes annotated directly (6):
- Nudt16 (nudix hydrolase 16): enables, ISO
- Dpp3 (dipeptidylpeptidase 3): enables, IEA
- Ermp1 (endoplasmic reticulum metallopeptidase 1): enables, IEA
- Erap1 (endoplasmic reticulum aminopeptidase 1): enables, ISS; ISO
- Metap2 (methionyl aminopeptidase 2): enables, ISS; IBA; ISO
- Dpp3l1 (dipeptidylpeptidase 3 like 1): enables, IEA

Further genes annotated to more specific terms (57):
- AABR07002969.1
- Ace (angiotensin I converting enzyme)
- Ace2 (angiotensin converting enzyme 2)
- Adam10 (ADAM metallopeptidase domain 10)
- Adam17 (ADAM metallopeptidase domain 17)
- Agbl1 (AGBL carboxypeptidase 1)
- Agbl2 (AGBL carboxypeptidase 2)
- Agbl3 (AGBL carboxypeptidase 3)
- Agbl4 (AGBL carboxypeptidase 4)
- Agbl5 (AGBL carboxypeptidase 5)
- Agtpbp1 (ATP/GTP binding carboxypeptidase 1)
- Anpep (alanyl aminopeptidase, membrane)
- Aopep (aminopeptidase O)
- Cndp1 (carnosine dipeptidase 1)
- Cndp2 (carnosine dipeptidase 2)
- Cpa1 (carboxypeptidase A1)
- Cpa2 (carboxypeptidase A2)
- Cpa3 (carboxypeptidase A3)
- Cpa4 (carboxypeptidase A4)
- Cpa5 (carboxypeptidase A5)
- Cpa6 (carboxypeptidase A6)
- Cpb1 (carboxypeptidase B1)
- Cpb2 (carboxypeptidase B2)
- Cpd (carboxypeptidase D)
- Cpe (carboxypeptidase E)
- Cpm (carboxypeptidase M)
- Cpn1 (carboxypeptidase N subunit 1)
- Cpq (carboxypeptidase Q)
- Cpz (carboxypeptidase Z)
- Dnpep (aspartyl aminopeptidase)
- Dpep1 (dipeptidase 1)
- Dpep2 (dipeptidase 2)
- Enpep (glutamyl aminopeptidase)
- Folh1 (folate hydrolase 1)
- Lap3 (leucine aminopeptidase 3)
- Lnpep (leucyl and cystinyl aminopeptidase)
- Lta4h (leukotriene A4 hydrolase)
- Matcap1 (microtubule associated tyrosine carboxypeptidase 1)
- Mep1a (meprin A subunit alpha)
- Metap1 (methionyl aminopeptidase 1)
- Metap1d (methionyl aminopeptidase type 1D (mitochondrial))
- Mme (membrane metallo-endopeptidase)
- Mmp14 (matrix metallopeptidase 14)
- Mmp16 (matrix metallopeptidase 16)
- Naalad2 (N-acetylated alpha-linked acidic dipeptidase 2)
- Npepps (aminopeptidase puromycin sensitive)
- Pepd (peptidase D)
- Prcp (prolylcarboxypeptidase)
- Prep (prolyl endopeptidase)
- Rnpep (arginyl aminopeptidase)
- Rnpepl1 (arginyl aminopeptidase like 1)
- Trhde (thyrotropin-releasing hormone degrading enzyme)
- Vash1 (vasohibin 1)
- Vash2 (vasohibin 2)
- Xpnpep1 (X-prolyl aminopeptidase 1)
- Xpnpep2 (X-prolyl aminopeptidase 2)
- Xpnpep3 (X-prolyl aminopeptidase 3)
